Organism: Homo sapiens
Source: ChEA3 tissue library, lymphatic
Content: genes co-expressed with the factor in samples of this tissue

Co-expressed genes (300):
ARHGEF1, ZNF76, APBA3, TRIM11, TUBGCP6, GRIPAP1, LRSAM1, KRABD3, PITPNM1, RASAL3, FCHSD1, RNF31, DCAF15, FMNL1, PPP6R1, INPP5E, CMTR1, IFFO1, ZNF783, GMEB2, ACAP1, LRCH4, ZNF276, MAPK8IP3, CCDC154,
RASGRP2, MAU2, ANKZF1, GAK, ZNF517, IKBKB, EVL, ACTR5, POLM, DNM2, XAB2, DMAP1, IRF3, PPP6R2, ANKRD23, KLHL17, CAPN10, EML3, UBA7, ARHGAP45, DDX51, ULK3, ATP13A1, SLC35H1, LMF2,
GOLGA2P5, PARVG, ADPGK, SBF1, PPIL2, ABCA7, MUTYH, MAP3K10, GIGYF1, TSNARE1, ZNF513, HDAC10, INO80E, CLASRP, RGS14, SGSM3, KMT2B, TJAP1, NBEAL2, NLRC5, TAFAZZIN, CCDC88B, KRI1, CDK5RAP1, CC2D1B,
NLRP1, IFT27, DENND4B, TMC6, CSNK1G2, CCDC61, CNNM3, RNF44, SFI1, RNPEPL1, CUL9, LRRC56, FHIP2B, MLLT6, MAP4K2, SNAPC4, STAT6, MAP3K14, PNPLA6, JAK3, MBD1, PTPN23, TYSND1, PARP6, HEMK1,
CCDC69, PCNX3, LEMD2, SYTL1, CDK11A, PARP12, LDB1, CNOT3, PHRF1, SMYD5, HPS4, TYK2, NDOR1, JMJD7-PLA2G4B, B4GALT7, C2CD2L, DNHD1, AMDHD2, NFKB2, FLYWCH1, CARMIL2, LMTK3, STIMATE-MUSTN1, TAB1, TNK2,
TOP3B, TBC1D10C, TRMT2B, LZTR1, PIGG, DNAJC4, AP5Z1, PNKP, ANO9, TMEM86B, KLHDC4, CLK3, LRWD1, ARRDC2, SH3GL1P3, ZFYVE27, PDE6B, TUT1, IL11RA, PTOV1, SIPA1, DNAH1, MIGA2, MSL3, NISCH,
MICAL1, SUN2, CCDC78, CPSF4, UNC13D, CYTH1, FZR1, SYMPK, CXXC1, TRMT2A, CDAN1, DAZAP1, DPH7, ACIN1, MAN2B2, JADE2, SECISBP2, POLRMT, AKNA, SNRNP70, CIAO3, RP11-274B21.4, TSC22D4, MAN1B1, ILKAP,
KCNAB3, OSBPL7, FBRSL1, SRRT, CCAR2, ARHGAP27, DENND1C, ANKRD13D, TBC1D9B, SIDT1, HAGHL, PRKD2, AGAP2, RAVER1, NCAPH2, TMC8, TMEM175, CHTF18, USP19, TCIRG1, ZMIZ2, PRDM8, ZNF692, CC2D1A, TAF1C,
HCG4P11, SF1, CCDC88C, WDR6, PLA2G4B, BTN3A1, CORO7, PPP1R3F, PELP1, KIF21B, SUGP1, RANBP3, FBRS, ATG16L1, ZNF335, AC004985.12, GRK2, NUP210, ZFYVE28, INPPL1, NSUN5P1, CAPRIN2, SAFB2, ATP2A3, GGT7,
ZBTB17, DYRK1B, ARHGAP4, DERL3, RASA4CP, PRSS53, STX16-NPEPL1, WDR4, ANAPC2, FBF1, PAN2, TTC13, RAB11FIP4, XRCC3, CTBP1, CCDC136, TGFB1, DHX37, STK11IP, KAT8, HEXD, ZNF213, BRD9, RFX1, ATRIP,
CCDC159, ZNF653, RP4-816N1.8, INTS11, ZBTB48, ACP5, RHBDF2, ZNF274, STRADA, CNTROB, AKAP17A, FBXO41, DEF6, BAP1, SLC26A11, AKAP8, SIRT7, BRF1, RNF220, PLCB2, PLXNA3, ABHD16B, ZBP1, RTEL1-TNFRSF6B, GMIP,
TCF25, NAA80, MEN1, POU5F1P3, TFEB, SCNN1D, ZCWPW1, CPSF1, DGKQ, TFAP4, STX4, UNKL, TRPC4AP, PPAN, TRABD, POLR3E, ZNF202, CYBC1, DHX34, BRD1, VMAC, RP11-274B21.3, OBSCN, ZNF224, ABTB1

Transcription factor: ZNF707 (zinc finger protein 707)
